glycine hydroxymethyltransferase activity
Rattus norvegicus, Gene Ontology annotations

Catalysis of the reaction: (6R)-5,10-methylene-5,6,7,8-tetrahydrofolate + glycine + H2O = (6S)-5,6,7,8-tetrahydrofolate + L-serine.

Identifier: GO:0004372
Parent terms: is a hydroxymethyl-, formyl- and related transferase activity
Aspect: molecular function
Evidence codes: IDA direct assay; IEA electronic annotation; ISO sequence orthology

Genes annotated directly (2):
- Shmt1 (serine hydroxymethyltransferase 1): enables, IDA PMID:3110140; IEA; ISO
- Shmt2 (serine hydroxymethyltransferase 2): enables, IDA PMID:10457370; IDA PMID:3110140; IEA; ISO
